Relations of Homo sapiens CMAHP in curated interaction databases, through Pathway Commons

CMAHP interacts with RAB34 (IntAct) [PMID 30021884].